tongue ankylosis
Mus musculus, Mouse Genome Informatics, Mammalian Phenotype annotations of single-gene genotypes

partial or complete fusion or adherence of the tongue to the floor of the mouth, resulting in varying degrees of restricted tongue mobility; partial ankyloglossia (aka tongue-tie) is caused by a lingual frenulum that is abnormally short or is attached too close to the tip of the tongue; in complete ankyloglossia the tongue is tethered to the floor of the mouth

Identifier: MP:0013264
Synonyms: ankyloglossia; ankylosis of the tongue; lingual ankylosis; tongue-tie
Parent terms: is a abnormal tongue morphology

Genes whose perturbation gives this phenotype (5):
- Fgf10 (fibroblast growth factor 10): Fgf10<tm1Wss>/Fgf10<tm1Wss> PMID:15199404
- Fgfr2 (fibroblast growth factor receptor 2): Fgfr2<tm1.1Dsn>/Fgfr2<tm1.1Dsn> PMID:15199404
- Fuz (fuzzy planar cell polarity protein): Fuz<Gt(OSTGST001398)Lex>/Fuz<Gt(OSTGST001398)Lex> PMID:21935430
- Lgr5 (leucine rich repeat containing G protein coupled receptor 5): Lgr5<tm1Ah>/Lgr5<tm1Ah> PMID:15509778
- Tbx22 (T-box 22): Tbx22<tm1.1Sta>/Tbx22<tm1.1Sta> PMID:19648291; Tbx22<tm1.1Sta>/Y PMID:19648291
